FOXQ1 (forkhead box Q1)
Homo sapiens, ChEA3 tissue library, cervix

Content: genes co-expressed with the factor in samples of this tissue

Co-expressed genes (300):
GPC1, ZNF703, IGLV2-18, ADRA2A, TGFB1, ITPKC, MUC4, NOTCH3, RAPGEFL1, IGHV2-26, SIX6, ARHGAP23, SLC26A9, ELOA3DP, H4C6, AC069513.1, CCN4, KIR2DL4, KLHDC7B, H3C3, DUOX2, IGLV3-16, H1-3, KRT84, NAPA,
IGHV4-31, H3C11, SYT8, TGFB1I1, H2BC3, LBX1, TMPRSS4, HMX3, EHD2, H4C13, RP11-402J7.2, RUFY4, EN1, FLNA, CHST8, CCDC185, FCRL6, SOX21, KCNH1, DBNL, RAPGEF1, UBE2Z, RXRA, CCND3, PRSS22,
HMX2, AMN, EPS8L1, RP11-191A15.2, IGLV5-45, RP11-706C16.13, GPRIN2, ARHGEF34P, PLXNB3, DTX3, PLEKHG7, HS6ST3, RP11-686D22.10, STMN3, CAPN13, E2F3P1, OR2I1, GNAI2, CYP2B7P, HTRA3, PRELID3BP6, KRT16, SOWAHB, SUSD4, CRLF1,
NPAS4, PML, C1QC, CEP170B, CLDN4, IQCF2, ZFHX3, IGLV2-34, MYH14, BTBD6, PRXL2B, TRBV25-1, IGHV4-55, KIR2DP1, SCT, DUOXA2, SPSB1, WDR1, SHC2, S100A9, PLCH1, C3orf36, C1orf198, SHB, RP11-191A15.1,
RP11-343B22.2, ELOA3P, NHERF2, SPEG, SIGLEC1, CTBP1, IGKV1-37, PADI1, RP11-1094M14.8, TNFRSF18, ECE1, TGM2, HSPG2, TRAJ10, CIC, CDCP1, LRP10, ZBTB7C, NIBAN2, NANOGP2, ACTN4, DUOXA1, VWA1, FEZF1, TBX15,
HOXB1, LYNX1, CDX2, CH17-262H11.1, CCR8, TRBV7-3, ADAMTS8, IGLV3-10, PITX2, MXRA5, MXRA5Y, C5orf46, PPEF2, SLC17A9, DTX2P1, IGLV1-36, IGLVI-70, TMEM54, DUSP7, IGHV3-30, TRAV8-6, SLCO1B1, CTBP2P6, SERPINB3, POU3F3,
TP73, TMEM229B, PHC2, SOHLH1, H3C12, UBA7, CTSD, ACKR3, ARHGEF5, FRAS1, MFHAS1, TNFRSF19, WNT7B, PTP4A3, LLNLF-176F2.1, ARHGAP1, IGHV2-5, COL3A1, MEX3D, VN1R21P, ZNF469, PLLP, ALS2CL, IGHV7-40, NKX3-2,
VILL, GLUL, GIMAP1-GIMAP5, GNA11, TLN1, KIR3DP1, IGHV1-58, AZIN2, HSPA8P4, FZD1, TRDV1, FAM163B, TGM1, IGKV1D-27, OR52N3P, IGKV1D-16, DBNDD2, IGLV7-43, TRAJ40, WWC3, GPR15, TRBV2, IGHV3-13, FUT3, SPINK6,
GALNT10, NHSL3, TMEM59L, B3GNT9, A4GALT, CSF1, PGAP3, PSKH1, AQP7P1, INPP1, RIN3, MFAP2, EPHB3, FAM43A, ELOA3BP, NECTIN1, NQO1, CALB2, RP11-731D1.3, CASZ1, ARHGEF1, CELSR3, RP11-427P5.2, ZNF503, ARMCX2,
TNFAIP2, H2BC9, STAB1, TAP1, KLF5, FP325317.1, TRIM16, ITGA7, LLNLF-173C4.2, RP11-162P23.2, TRIM16L, IGHV3-15, MICALL2, HCG4P11, MICALL1, A2ML1, TRAV4, ARID1A, CEACAM5, FOXE1, IGHA1, TNRC18, CRYBG2, C11orf21, SP6,
GGT7, HS6ST1, LBH, RP11-639F1.3, IRAK1, GRM8, PCDHAC2, GIPC1, LHX9, ZNF865, LY6D, COL4A1, LAG3, FLOT2, SDCBP2, EFCC1, RHCG, VANGL2, CX3CL1, PITX1, COL4A4, OXER1, NR3C2, TRAJ45, TMEM278,
CD3E, FLNC, AKR1E2, DAB2IP, MAP3K6, LYPD6B, TLX2, ANO9, TRAJ33, PDLIM7, PRSS45P, TTYH3, OR52N1, TNFRSF21, COL18A1, MAPKAPK2, ESPNL, XAGE1A, MGAT1, MEIS3P1, AQP1, RP11-730B22.1, ADGRL2, SHISA5, ARPC4
